Organism: Homo sapiens
Source: Harmonizome dataset HPO Gene-Disease Associations
Set type: phenotype
Association: gene-phenotype associations by mapping disease genes to disease phenotypes
Measurement: association by data aggregation

Genes (11):
EIF4A3 GDF5 GPC6 HYLS1 IHH LIFR LMBR1 NEK1 SHOX TCTN3 ZBTB16

Gene list: short tibia
Underdevelopment (reduced size) of the tibia. (Human Phenotype Ontology, HP_0005736)
Link: http://compbio.charite.de/hpoweb/showterm?id=HP:0005736
